Relations of Homo sapiens LETMD1 in MSigDB transcription factor motif sets, through Pathway Commons

LETMD1 has its expression controlled by NRF1.